Gene list: Peptidase S1 S6
Species: Homo sapiens
Database: Enrichr library Pfam InterPro Domains
Set type: genes whose proteins contain a domain or belong to a family
Resource: ftp://ftp.ebi.ac.uk/pub/databases/interpro/

Genes (102):
HTRA3, KLK12, CTRL, F2, KLK6, PRSS38, AZU1, C2, TMPRSS11F, PRSS22, HTRA1, PRSS27, CFB, CMA1, PRSS2, TMPRSS3, CTSG, TMPRSS7, TMPRSS2, GZMH, GZMB, PROC, KLK15, TMPRSS6, CTRC,
C1RL, LOC138652, PRSS1, TMPRSS11D, KLK5, KLK2, PRSS54, TMPRSS12, KLK11, HTRA4, KLKB1, OVCH1, GZMM, TPSAB1, PRSS53, TMPRSS11E, PRSS21, PRTN3, CELA3A, KLK9, PRSSL1, HGFAC, HPN, PRSS45P, C1R,
PRSS50, C1S, GZMK, KLK3, CFD, KLK10, HTRA2, F9, IPR001254, CORIN, TMPRSS11A, KLK7, PRSS42P, F7, PRSS58, PRSS41, F11, TMPRSS15, TMPRSS4, KLK13, HABP2, PRSS35, PRSS12, HGF, PRSS23,
CFI, PROZ, CELA1, KLK4, GZMA, MASP2, HP, PLAT, TPSG1, TMPRSS9, PRSS8, CELA3B, PAMR1, PRSS33, KLK8, KLK1, PLG, F10, PRSS36, ST14, TYSND1, CELA2A, PRSS48, ELANE, ACR,
MASP1, PLAU
